Pathway: Polyol pathway
Species: Rattus norvegicus
Database: Wikipathways, Enrichment Map gene sets
Identifier: WP1303

Genes (4):
- Aldob (aldolase, fructose-bisphosphate B)
- Akr1b1 (aldo-keto reductase family 1 member B1)
- Sord (sorbitol dehydrogenase)
- Khk (ketohexokinase)
